Organism: Mus musculus
Source: miEAA, GO Annotations indirect mature

microRNAs (43):
mmu-miR-340-5p, mmu-miR-34a-5p, mmu-miR-1264-3p, mmu-miR-10b-5p, mmu-miR-219a-5p, mmu-miR-804, mmu-miR-3110-5p, mmu-miR-878-3p, mmu-miR-124-5p, mmu-miR-5135, mmu-miR-758-3p, mmu-miR-425-5p, mmu-miR-149-5p, mmu-miR-489-3p, mmu-miR-1929-5p, mmu-miR-9-5p, mmu-miR-26a-5p, mmu-miR-876-5p, mmu-miR-706, mmu-miR-466p-3p, mmu-miR-466c-3p, mmu-miR-7b-5p, mmu-miR-3062-5p, mmu-miR-10a-5p, mmu-miR-15a-5p,
mmu-miR-320-3p, mmu-miR-1934-5p, mmu-miR-324-3p, mmu-miR-34a-3p, mmu-miR-1897-5p, mmu-miR-124-3p, mmu-miR-1958, mmu-miR-5099, mmu-miR-3089-5p, mmu-miR-1199-5p, mmu-miR-339-5p, mmu-miR-5116, mmu-miR-466b-3p, mmu-miR-129-5p, mmu-miR-5125, mmu-miR-5098, mmu-miR-22-3p, mmu-miR-1195

microRNA set: regulation of cell division (GO:0051302)
